Organism: Homo sapiens
Source: miEAA, miRPathDB GO Biological process mature

microRNAs (10):
- hsa-miR-126-3p
- hsa-miR-138-5p
- hsa-miR-184
- hsa-miR-196b-5p
- hsa-miR-200c-5p
- hsa-miR-21-5p
- hsa-miR-22-3p
- hsa-miR-494-3p
- hsa-miR-625-3p
- hsa-miR-708-5p

microRNA set: mammary gland epithelial cell differentiation
